Organism: Homo sapiens
Source: Gene Ontology annotations
Aspect: biological process
Evidence codes: IDA direct assay; IMP mutant phenotype

Genes annotated directly (5):
- CACNA1H (calcium voltage-gated channel subunit alpha1 H): involved in, IMP PMID:19342457
- CYP11B1 (cytochrome P450 family 11 subfamily B member 1): involved in, IDA PMID:18215163; IMP PMID:19342457; IMP PMID:2022736; IDA PMID:8506298
- CYP11B2 (cytochrome P450 family 11 subfamily B member 2): involved in, IMP PMID:19342457
- CYP17A1 (cytochrome P450 family 17 subfamily A member 1): involved in, IDA PMID:9452426
- CYP21A2 (cytochrome P450 family 21 subfamily A member 2): involved in, IDA PMID:25855791

Shown not to apply (1):
- CYP11B2 : involved in, IMP PMID:9703385

GO term: cortisol biosynthetic process
The chemical reactions and pathways resulting in the formation of cortisol, the steroid hormone 11-beta-17,21-trihydroxypregn-4-ene-3,20-dione. Cortisol is synthesized from cholesterol in the adrenal gland and controls carbohydrate, fat and protein metabolism and has anti-inflammatory properties.
Identifier: GO:0034651
Synonyms: cortisol biosynthesis; cortisol formation; cortisol synthesis
Parent terms: is a glucocorticoid biosynthetic process; is a primary alcohol biosynthetic process; is a cortisol metabolic process; is a ketone biosynthetic process; is a olefinic compound biosynthetic process; is a tertiary alcohol biosynthetic process
